GO term: cargo receptor activity
Species: Dictyostelium discoideum
Database: Gene Ontology annotations
Description: Binding specifically to a substance (cargo) to deliver it to a transport vesicle. Cargo receptors span membranes (for instance the plasma membrane or the endoplasmic reticulum membrane), binding simultaneously to cargo molecules and coat adaptors, to efficiently recruit the cargo molecules to nascent vesicles.
Identifier: GO:0038024
Parent terms: is a molecular_function
Child terms with annotated genes: scavenger receptor activity (7); COPII receptor activity (1)
Aspect: molecular function
Evidence codes: IBA biological aspect of ancestor; IDA direct assay

Genes annotated directly (3):
- DDB_G0284133 (hypothetical protein): enables, IBA
- DDB_G0270698 (hypothetical protein): enables, IBA
- phg1a (TM9 protein A): enables, IDA PMID:25999474

Further genes annotated to more specific terms (8):
- sibC (type A von Willebrand factor domain-containing protein)
- lmpB (hypothetical protein)
- sibB (type A von Willebrand factor domain-containing protein)
- sibD (hypothetical protein)
- sibA (integrin beta A-like protein)
- lmpC (hypothetical protein)
- DDB_G0291374 (transmembrane protein)
- lmpA (lysosomal integral membrane glycoprotein)
